Organism: Mus musculus
Source: Alliance of Genome Resources curated wild-type expression
Aspect: anatomical structure

Genes expressed here (61):
- Adamtsl2 (ADAMTS-like 2): (TS24, immunohistochemistry) PMID:17509843
- Adamtsl5 (ADAMTS-like 5): (TS25, immunohistochemistry) PMID:23010571
- Adgrg6 (adhesion G protein-coupled receptor G6): (TS28, knock-in reporter) PMID:31215653
- Ano5 (anoctamin 5): (TS21, RNA in situ) PMID:17418107
- Atxn1 (ataxin 1): (TS24, RNA in situ) PMID:8789437; (TS28, RNA in situ) PMID:8789437; 1 more
- Bgn (biglycan): (TS23, immunohistochemistry) PMID:39951526; (TS28, immunohistochemistry) PMID:39951526
- Bmpr1a (bone morphogenetic protein receptor, type 1A): (TS23, RNA in situ) PMID:7750489
- Cdon (cell adhesion associated, oncogene regulated): (TS23, RNA in situ) PMID:10974670; (TS25, RNA in situ) PMID:10974670
- Col12a1 (collagen, type XII, alpha 1): (TS24, immunohistochemistry) PMID:8334298
- Col1a1 (collagen, type I, alpha 1): (TS24, immunohistochemistry) PMID:8853993
- Col2a1 (collagen, type II, alpha 1): (TS22, RNA in situ) PMID:9119111; (TS23, RNA in situ) PMID:8405667
- Col6a1 (collagen, type VI, alpha 1): (TS21, RNA in situ) PMID:8853993; (TS27, immunohistochemistry) PMID:8853993; 3 more
- Col6a2 (collagen, type VI, alpha 2): (TS22, immunohistochemistry) PMID:8806434
- Col6a3 (collagen, type VI, alpha 3): (TS22, immunohistochemistry) PMID:8806434
- Cxcr2 (C-X-C motif chemokine receptor 2): (TS22, immunohistochemistry) PMID:11444905
- Dlk1 (delta like non-canonical Notch ligand 1): (TS24, RNA in situ) PMID:30888503; (TS24, immunohistochemistry) PMID:30888503
- Emilin3 (elastin microfibril interfacer 3): (TS22, RNA in situ) PMID:22334695
- Eya2 (EYA transcriptional coactivator and phosphatase 2): (TS22, RNA in situ) PMID:9006082
- Fap (fibroblast activation protein): (TS23, RNA in situ) PMID:21267068
- Fbn1 (fibrillin 1): (TS21, RNA in situ) PMID:7744963
- Fbn2 (fibrillin 2): (TS21, RNA in situ) PMID:7744963
- Fgf18 (fibroblast growth factor 18): (TS22, RNA in situ) PMID:16123981
- Fhod3 (formin homology 2 domain containing 3): (TS23, RNA in situ) PMID:21267068
- Fjx1 (four jointed box 1): (TS22, RNA in situ) PMID:16145673
- Fkbp10 (FK506 binding protein 10): (TS28, knock-in reporter) PMID:24777781
- Frk (fyn-related kinase): (TS23, RNA in situ) PMID:21267068
- Gas1 (growth arrest specific 1): (TS22, RNA in situ) PMID:11356029
- Gli3 (GLI-Kruppel family member GLI3): (TS22, RNA in situ) PMID:8387379
- Gpc6 (glypican 6): (TS21, RNA in situ) PMID:10480909
- H13 (histocompatibility 13): (TS22, RNA in situ) PMID:12972007
- Hspg2 (perlecan (heparan sulfate proteoglycan 2)): (TS21, immunohistochemistry) PMID:10352025; (TS22, RNA in situ) PMID:10352025; 1 more
- Kdm5b (lysine demethylase 5B): (TS22, RNA in situ) PMID:14516692
- Loxl3 (lysyl oxidase-like 3): (TS22, immunohistochemistry) PMID:26307084
- Mc1r (melanocortin 1 receptor): (TS23, immunohistochemistry) PMID:29316344
- Mest (mesoderm specific transcript): (TS21, RNA in situ) PMID:7550314
- Myc (Myc proto-oncogene, bHLH transcription factor): (TS24, RNA in situ) PMID:2911736; (TS22, RNA in situ) PMID:2911736
- Nat1 (N-acetyl transferase 1): (TS21, immunohistochemistry) PMID:9839355
- Nat2 (N-acetyltransferase 2 (arylamine N-acetyltransferase)): (TS21, immunohistochemistry) PMID:9839355
- Parp9 (poly (ADP-ribose) polymerase family, member 9): (TS22, RNA in situ) PMID:18069692
- Pax1 (paired box 1): (TS28, RT-PCR) PMID:38461417; (TS22, RNA in situ) PMID:2453291; 1 more
- Pax9 (paired box 9): (TS22, RNA in situ) PMID:7649395
- Pkd1 (polycystin 1, transient receptor potential channel interacting): (TS22, knock-in reporter) PMID:11593033
- Pklr (pyruvate kinase liver and red blood cell): (TS22, RNA in situ) PMID:17626619
- Sdc2 (syndecan 2): (TS25, immunohistochemistry) PMID:8187643
- Slc12a2 (solute carrier family 12, member 2): (TS23, RNA in situ) PMID:11287208
- Sostdc1 (sclerostin domain containing 1): (TS27, knock-in reporter) PMID:23994639
- Sox9 (SRY (sex determining region Y)-box 9): (TS22, RNA in situ) PMID:9119111
- Stc1 (stanniocalcin 1): (TS23, RNA in situ) PMID:11691643; (TS22, RNA in situ) PMID:11691643; 4 more
- Tgfb3 (transforming growth factor, beta 3): (TS22, RNA in situ) PMID:2015789; (TS21, RNA in situ) PMID:1723948
- Tgfbi (transforming growth factor, beta induced): (TS23, RNA in situ) PMID:10913330; (TS24, RNA in situ) PMID:10913330
- Tgfbr2 (transforming growth factor, beta receptor II): (TS23, RNA in situ) PMID:8541216
- Tle1 (transducin-like enhancer of split 1): (TS24, RNA in situ) PMID:8645603; (TS22, RNA in situ) PMID:8645603
- Tle3 (transducin-like enhancer of split 3): (TS24, RNA in situ) PMID:8645603; (TS22, RNA in situ) PMID:8645603
- Tnmd (tenomodulin): (TS25, RNA in situ) PMID:11357195
- Tpi1 (triosephosphate isomerase 1): (TS22, RNA in situ) PMID:17626619
- Trmt1l (tRNA methyltransferase 1 like): (TS24, knock-in reporter) PMID:17198746
- Trpv4 (transient receptor potential cation channel, subfamily V, member 4): (TS28, knock-in reporter) PMID:33620083
- Ttc3 (tetratricopeptide repeat domain 3): (TS22, RNA in situ) PMID:10473140
- Vwa1 (von Willebrand factor A domain containing 1): (TS24, immunohistochemistry) PMID:18757743
- Wdpcp (WD repeat containing planar cell polarity effector): (TS28, RT-PCR) PMID:34225660
- Wnk1 (WNK lysine deficient protein kinase 1): (TS27, RNA in situ) PMID:23451271

Further genes annotated to more specific terms (174):
Shc2, Odr4, Mtdh, Krt4, Msrb3, Il17d, Cav1, Bmper, Pgk1, Gstm1, Aqp5, Stat4, Ppp1r1b, Olfml2b, Adk, Chrd, Aqp1, Mtus2, Atp7b, Cd9, Mtmr7, Ca3, Nutf2, Psmb2, Vill,
Pigo, Slc25a39, Rbp4, Rbm48, Gpd2, Cyp3a11, Dusp1, Mkx, Tubb6, Me2, Mtss2, Parp8, Pin1, Snx3, Trps1, Bnc2, Chrdl2, Dscam, Thbd, Nap1l1, Fam91a1, Elmo3, Slc9d1, Slc2a1, Aspa,
Tacc3, Ifrd2, Chad, Dap, Gdf5, Rufy2, Etl4, Whrn, Anxa3, Nyap1, Sdcbp, Noc3l, Rpl14, Hyi, Dlk2, Grb14, Dpp6, Nipal3, Alcam, Foxo1, Polr2l, Apod, Kbtbd4, B3gnt8, Olfm1,
Pamr1, Krt19, Ccl2, Ager, Ppp1r14b, Mgst1, Anxa8, Serpina1e, Sdc4, Itgae, Scn8a, Shmt2, Hmgb1, Srpx, Prkd3, Bkgd, Adhfe1, Ribc2, Pxylp1, Zbtb22, Eva1b, Dner, Hsp90b1, Atp11a, Ppp2r1a,
Map3k5, Ndnf, Ppib, Klk10, Gask1b, Plin3, Acyp2, Amdhd2, Hmgcr, Gpc1, Gapvd1, Mir467b, Ccdc66, Fkbp9, Hs3st3a1, H2-T10, Cdh2, Bmp3, Lsm11, Nop53, Cngb1, Serpina1b, C1qtnf3, Arf4, Shc4,
Pcca, Slc35e3, Mical3, Ppp1r3b, Cd164, Fam180a, Shc3, Fdft1, Col10a1, Gstm5, T, H2-T22, Plod1, Tecr, Fig4, Bdp1, Matn3, Abtb1, Ak2, Cd109, Nxpe2, Ogn, Capns1, Fgfrl1, S100b,
Fosl2, Iqgap2, Ptgs1, Atp5mf, Ackr4, Gcnt1, Htra1, Dpt, Dpyd, Shh, Pgap4, Gpx7, A530020G20Rik, Scd3, Krt7, Clec3a, Eif2b1, Paics, Ca12, Rheb, Atp6v1b1, Fn1, Shc1, Amelx

Structure: intervertebral disc
Identifier: EMAPA:32739
Parent terms: part of intervertebral joint; part of joint of vertebral body
Child terms with annotated genes: nucleus pulposus (149); cervical intervertebral disc (31); lumbar intervertebral disc (28); thoracic intervertebral disc (28); tail intervertebral disc (1); annulus fibrosus (7)
